Relations of Homo sapiens P4HA1 in MSigDB transcription factor motif sets, through Pathway Commons

P4HA1 has its expression controlled by GTF3A; HIF1A [PMID 23423382]; HSF1; IRF1; MAZ; MEF2A; NRF1; POU3F1; SP1; TFAP2A; TFAP2C.